Set: Rheumatoid nodulosis
Species: Homo sapiens
Database: Enrichr library Rare Diseases GeneRIF Gene Lists
Set type: genes associated with a disease
Resource: https://www.ncbi.nlm.nih.gov/gene/about-generif

Genes (19):
ACP5, ADORA2A, CA1, CD274, HLA-DRB1, IL17A, IL23A, IL4R, MMP1, MMP12, MMP3, MMP7, MMP9, MTHFR, MTR, MTRR, PDCD1LG2, SLC11A1, TNF
